Organism: Homo sapiens
Source: Enrichr library Rummagene signatures
Set type: gene sets mined from supplementary tables of open-access papers
Resource: https://rummagene.com/

Labelled up (23):
CSF3R, IL17RB, GRB2, IL15RA, JUN, ACVRL1, IL4R, CXCL9, CNTFR, TNF, SOCS3, HMOX1, ITGA4, PDGFC, CSF2RA, IL12RB1, CXCL13, IL1R2, FAS, TYK2, CD36, IL7, CRLF2

Set: PMC5364060-NIHMS808256-supplement-supp table1.xlsx-LS Pathways Up - Genes-ILK6 Jack STAT3 Signaling
Study: PMC5364060
